microRNA set: CUCCCUU
Species: Mus musculus
Database: miEAA, miRBase Seed family mature

microRNAs (1):
- mmu-miR-343
